GO term: sorocarp spore cell differentiation
Species: Dictyostelium discoideum
Database: Gene Ontology annotations
Description: The process in which a relatively unspecialized cell acquires specialized features of a sorocarp spore cell, a cell of the sorocarp sorus. A sorocarp is the fruiting body characteristic of certain cellular slime moulds (e.g., Dictyosteliida) and consists of both stalk and a sorus (spore mass).
Identifier: GO:0044671
Parent terms: is a cell differentiation; part of sorocarp sorus development
Aspect: biological process
Evidence codes: IDA direct assay; IEA electronic annotation; IEP expression pattern; IGI genetic interaction; IMP mutant phenotype

Genes annotated directly (27):
- acrA (adenylate cyclase): acts upstream of or within, IMP PMID:20966074
- pldB (phospholipase D1): involved in, IGI with DDB_G0288147 PMID:28257811
- DDB_G0288147 (PKC domain-containing protein, PE/DAG binding): involved in, IGI with pldB PMID:28257811
- cdk8 (CDK family protein kinase): acts upstream of or within, IMP PMID:21255384 | involved in, IMP PMID:15196949
- set1 (SET domain-containing protein): acts upstream of or within, IMP PMID:39242621
- psenA (peptidase A22 family protein): acts upstream of or within, IMP PMID:20699477; IMP PMID:24463814 | involved in, IEA
- pip5k3 (1-phosphatidylinositol-3-phosphate 5-kinase): acts upstream of or within, IMP PMID:34490246
- aph1 (gamma-secretase subunit Aph-1): acts upstream of or within, IMP PMID:20699477
- aarA (hypothetical protein): acts upstream of or within, IMP PMID:11130075
- pkaC (PKA family protein kinase): acts upstream of or within, IMP PMID:9373946
- DDB_G0287317 (hypothetical protein): acts upstream of, IMP PMID:29704004
- DDB_G0289105 (two-pore calcium channel protein 2): acts upstream of or within, IMP PMID:39242621
- dhkD (HisK family protein kinase): acts upstream of or within, IMP PMID:24086589
- canA (CaM-dependent protein phosphatase, catalytic subunit): acts upstream of or within, IMP PMID:8855370
- atg7 (E1-like enzyme family protein): acts upstream of or within, IMP PMID:31051160
- sir2D (NAD(+)-dependent deacetylase, silent information regulator protein family protein): acts upstream of or within, IMP PMID:27528044
- psenB (peptidase A22 family protein): acts upstream of or within, IMP PMID:24463814 | involved in, IEA
- DDB_G0273139 (hypothetical protein): acts upstream of or within, IEP PMID:30975700
- paxB (hypothetical protein): involved in, IDA PMID:19213599
- erkB (ERK subfamily protein kinase): acts upstream of or within, IMP PMID:8557190
- stlA (beta-ketoacyl synthase family protein): involved in, IMP (occurs in DDANAT:0000010) PMID:24096661
- ncstn (gamma-secretase subunit): acts upstream of or within, IMP PMID:20699477
- DDB_G0282861 (hypothetical protein): acts upstream of or within, IMP PMID:39753197
- sir2A (NAD(+)-dependent deacetylase, silent information regulator protein family protein): acts upstream of or within, IMP PMID:29872023
- forC (actin binding protein): acts upstream of or within, IMP PMID:23906540
- DDB_G0268168 (hypothetical protein): acts upstream of or within, IMP PMID:24669662
- DDB_G0273611 (hypothetical protein): acts upstream of or within, IEP PMID:30975700
